Organism: Homo sapiens
Source: Gene Ontology annotations
Aspect: biological process
Evidence codes: IBA biological aspect of ancestor; IDA direct assay

Genes annotated directly (8):
- FMO1 (flavin containing dimethylaniline monoxygenase 1): involved in, IDA PMID:15144220
- CYP1A2 (cytochrome P450 family 1 subfamily A member 2): involved in, IBA
- CYP1B1 (cytochrome P450 family 1 subfamily B member 1): involved in, IBA
- CYP1A1 (cytochrome P450 family 1 subfamily A member 1): involved in, IBA
- FMO2 (flavin containing dimethylaniline monoxygenase 2): involved in, IDA PMID:11744609
- HEMK2 (HemK methyltransferase 2, ETF1 glutamine and histone H4 lysine): involved in, IDA PMID:25997655
- AS3MT (arsenite methyltransferase): involved in, IDA PMID:25997655; IBA
- ARL1 (ARF like GTPase 1): involved in, IDA PMID:9624189

Further genes annotated to more specific terms (12):
AKR7A2, AKR7A3, AKR7L, CYP2A13, CYP2W1, CYP3A4, CYP3A5, GSTA5, NFE2L2, PRKCE, UGT1A10, UGT1A7

GO term: toxin metabolic process
The chemical reactions and pathways involving a toxin, a poisonous compound (typically a protein) that is produced by cells or organisms and that can cause disease when introduced into the body or tissues of an organism.
Identifier: GO:0009404
Synonyms: toxin metabolism
Parent terms: is a secondary metabolic process
Child terms with annotated genes: toxin biosynthetic process (1); toxin catabolic process (8); insecticide metabolic process (1); mycotoxin metabolic process (10)
